Organism: Homo sapiens
Source: DSigDB
Evidence: text mining of abstracts

Genes named with it (167):
- SFTPD: PMID 22296755, 22296755, 24218267, 20815657, 20815657, 20435925
- CXCR3: PMID 20690179, 23346957, 22331489, 21515793, 23414539
- PRSS3: PMID 20518061, 21615416, 21735061, 21227428, 20397198, 23763241
- CD4: PMID 24565594, 22002339, 21509781, 22286395, 22515200, 20038645
- FECH: PMID 24266710, 24077949, 22750539, 19827027, 21384093, 21255397
- CD86 (CD86 molecule): PMID 20510347, 22727158, 21669280, 20125117, 21076061, 24077949
- CCL24: PMID 22269653, 20050333, 24077949, 23574317, 20875077, 22889845
- CD40: PMID 21542943, 21393637, 22188598, 23414539, 20659336
- IL6: PMID 22385634, 23330732, 20205698, 21431789, 20804555, 24860835
- IFNA1: PMID 21741978, 23181796, 23614785, 21299354, 23521868, 24188324
- ITGB2 (integrin subunit beta 2): PMID 21282962, 21357742, 22210919, 23005257, 20016195, 20107175
- F2RL1 (F2R like trypsin receptor 1): PMID 22272212, 20588004, 22391066, 22391066, 23590308, 21936897
- GLI2: PMID 20510347, 21669280, 23278511, 24337587, 20080962, 20618347
- LY96: PMID 21220027, 23816846, 19968655, 21909400, 21549903, 22145250
- CASP3: PMID 21057091, 19538462, 22198948, 20858250, 23453702, 24314292
- RGS6 (regulator of G protein signaling 6): PMID 21315316, 20361504, 21112638, 24296895, 23806457
- CSF2: PMID 20179415, 20125117, 24381572, 22517116, 22517116, 21196755
- EPHB2: PMID 20588004, 21909400, 20080962, 20381601, 22508063, 24742817
- IRF6: PMID 23109053, 22385116, 23238878, 23474456, 22102143, 20125117
- GINS1: PMID 20689557, 20689557, 20689557, 23341551, 22077487
- STAT6: PMID 21464224, 22909160, 22327070, 22401596, 22401596, 20581096
- CYSLTR1: PMID 21357742, 23933317, 23394502, 20636401, 23937413
- IL10 (interleukin 10): PMID 20478343, 22464647, 22815292, 21217920, 21614960, 19450899
- CYP2C8: PMID 21706208, 20036732, 25061471, 25061471, 25061471, 25061471
- PDXP: PMID 20403730, 20153036, 20048125, 22001446, 24299227, 22405895
- KSR1: PMID 20230633, 21894023, 24765878, 21469764, 23850781
- CDCA7L: PMID 20650300, 24888572, 24513807, 23137012, 21352253, 23414213
- HAVCR1: PMID 24895543, 24420734, 21762225, 21557753, 21605124, 20960453
- TRPA1: PMID 22972391, 21841185, 23867735, 23722916, 22905134
- HPD: PMID 22504204, 24198217, 21497260, 21556691, 22174452, 22069292
- CD28: PMID 23786936, 23292882, 23102920, 21729183, 24127824, 21356099
- SLC6A20: PMID 23634740, 21598725, 21518041, 22925322, 25005113, 24364093
- CTSH: PMID 23203927, 24928991, 23950865, 23427664, 22472801, 21549903
- IL4R (interleukin 4 receptor): PMID 20573547, 21464224, 22702477, 22702477, 20579713, 21242523
- ALOX5: PMID 20462748, 20462748, 22439792, 20092989, 23859654, 23648742
- TLR4: PMID 21698426, 20975285, 21695198, 21682740, 21682740, 22092786
- RNASE3: PMID 21980810, 21761706, 20337651, 21783237, 23241861, 21262097
- TLR3: PMID 22491246, 24329861, 23266719, 23151845, 21195789
- PPT1: PMID 22009002, 20539012, 20502762, 20415718, 21172866, 21245958
- CD8A: PMID 21930961, 20409757, 22768725, 24703602, 21594641, 20512242
- KIDINS220 (kinase D interacting substrate 220): PMID 20870044, 20870044, 20934630, 24126542, 24126542
- TBX21: PMID 21091906, 19805481, 22164170, 22909160, 22722803, 23498597
- LYZ: PMID 19709935, 19919030, 24645514, 24123796, 20337650, 23144766
- FEZF1: PMID 22930592, 24960070, 24123796, 23967755, 23994445, 19885843
- NGF: PMID 24010817, 20934630, 21097523, 19935061, 19947990, 23722916
- FOXP3: PMID 19930231, 22677046, 22272233, 22935591, 20308632, 22921871
- DHX8: PMID 21269673, 21521369, 21521369, 22085665, 23414213, 20184607
- CD209: PMID 22205703, 21471959, 20080962, 20205699, 24330349
- MUC5AC: PMID 20226823, 20581767, 24172848, 21930963, 21203431, 23884469
- AHR: PMID 23293372, 24131308, 23324570, 20185922, 22203879
- OCLN (occludin): PMID 24923432, 24473141, 20482929, 21480927, 21996340, 21344483
- DNAI1: PMID 23984343, 21531015, 22794688, 24054360, 23280432, 20466590
- CSF3: PMID 24381572, 21196755, 21616147, 21396376, 21396376, 24049660
- MTR: PMID 20238167, 20943168, 24690419, 23754358, 23994348
- AGT: PMID 22978307, 21287943, 23406929, 21789968, 22017397, 21696812
- RUNX2: PMID 21171948, 24745701, 23055690, 24107260, 22093101, 24131304
- PTGDR2: PMID 22496329, 24964348, 23763898, 20559016, 24512187, 22042170
- TLR9: PMID 23099276, 21337914, 20205698, 20205698, 21672053, 21672053
- CROT: PMID 22286206, 20499937, 20507562, 22316180, 21175053, 23282110
- PVALB: PMID 22450663, 20467728, 22823958, 20492314, 20601062, 23632315
- TPM1 (tropomyosin 1): PMID 23082569, 20861641, 21802470, 21737942, 23414545, 23517013
- CMA1: PMID 22606346, 20403968, 24597471, 19933375, 19933375, 21713659
- IL2: PMID 21509781, 20944009, 22317750, 20435925, 22797250, 21172866
- TXN: PMID 20441961, 24179680, 22844539, 22844539, 24338307, 21557753
- IL18: PMID 21576950, 22973906, 20381601, 20381601, 19805484, 23286586
- ICAM1: PMID 21459047, 20510347, 21669280, 19968652, 22210919, 20400685
- IL13: PMID 21072528, 21737043, 22500461, 20549654, 23213755, 23257907
- SMOC1: PMID 21342279, 24335423, 22691258, 22192962, 21897872, 24697023
- TJP1: PMID 21340041, 24923432, 24473141, 20482929, 21344483
- FGF13: PMID 20873545, 20971830, 21109744, 21297377, 21297377, 21136334
- TRAPPC9: PMID 20423651, 23257607, 21057091, 23736898, 20585532, 25035772
- IL2RA: PMID 22002339, 21615416, 22409879, 23236021, 21418344, 20690179
- IL36G: PMID 23043076, 24152155, 21269673, 21936897, 23391720, 20974988
- EGFR: PMID 21435099, 22493011, 21220054, 23605002, 24337738
- IL5: PMID 23566643, 20130218, 23801654, 23831627, 21719078, 21958323
- FCER2: PMID 23689700, 21377718, 23775083, 20604801, 22815482, 23933509
- PLXNA3: PMID 20143647, 21696812, 21944485, 23151858, 24731083, 21432856
- IL33: PMID 23223614, 20179415, 23608732, 24261947, 23043076, 20709383
- ATF6: PMID 24623133, 24623133, 23011799, 23011799, 24364984, 24364984
- AKR1B1: PMID 22276110, 23128817, 21647452, 22493011, 23360251, 23605002
- HLA-DPB1: PMID 25020231, 22188309, 22188309, 21093025, 21729183, 21729183
- CX3CR1: PMID 21037587, 24877070, 23414539, 23414539, 23149934
- DECR1 (2,4-dienoyl-CoA reductase 1): PMID 24429360, 23776177, 23278511, 22216879, 23390895, 24742380
- PFN4: PMID 21608373, 20622444, 20709910, 20061012, 21789968, 22269607
- MAPK3: PMID 21121982, 20495064, 20495064, 20381601, 19965981, 22262639
- ISYNA1: PMID 24587191, 23415871, 23788631, 23046662, 19800904, 19800904
- AURKB: PMID 20066556, 20066556, 24351713, 22904196, 22216879, 23390895
- PDE4A: PMID 20193079, 22029856, 22029856, 23046662, 23613808, 23526225
- TPSD1: PMID 19751222, 23409940, 21668850, 23454785, 22533232, 24586680
- FN1: PMID 22930592, 20153037, 23622001, 23584980, 21150327, 24623894
- IL25: PMID 24261947, 22827754, 24338307, 23182172, 22827753
- ABCA1: PMID 21909400, 22450804, 20381601, 23915208, 23734186, 24204835
- CD63: PMID 20158902, 22093044, 22136583, 23817275, 22469017, 24707117
- TNFSF4: PMID 24224471, 24930783, 24888572, 20125117, 20109752, 24260122
- CSN2: PMID 21291325, 22670623, 22486152, 21919336, 23027958, 24434618
- SELL: PMID 21195472, 24516158, 21131700, 21729183, 21277513, 21515793
- VTRNA1-1: PMID 22972391, 21951314, 23735181, 23867735, 22345578, 21720176
- LNPEP: PMID 20819152, 20527509, 22667133, 23548307, 21912173, 20003065
- NONO: PMID 24096304, 24939849, 24939849, 21493785, 23341551, 23278511
- TYRP1: PMID 22797250, 20539011, 22174454, 23453702, 20618347, 22039562
- GATA3: PMID 20146730, 22164170, 22909160, 24415780, 20107175, 24323357
- DR1: PMID 22188309, 20543955, 21962572, 22871092, 22871092
- CCR8: PMID 20380377, 21421908, 20214997, 23457038, 23457038, 21515793
- EOS: PMID 23214310, 20556975, 20068594, 24479351, 23140315
- POLD4: PMID 24598010, 24054367, 21909400, 22450804, 20514301, 20381601
- NFKB2: PMID 20205699, 20216944, 21738793, 22077487, 22299314, 23734186
- IL3: PMID 22335568, 20038645, 20184608, 22102340, 22102340, 22805467
- IFNG: PMID 22277202, 20525882, 20819314, 19903191, 20308632, 20500683
- ATP8A2: PMID 22743305, 21848516, 23000391, 24296895, 21357533, 20840838
- MPO: PMID 22921501, 20306817, 20647139, 20597930, 24179680, 21384093
- LGALS2: PMID 20222729, 23464525, 22653399, 21651567, 21112638, 23675783
- CCL17: PMID 20237293, 22001446, 22260220, 20421491, 20421491, 22608296
- ALB: PMID 20861648, 21809117, 20219717, 20188780, 24206692, 23178851
- CCL11: PMID 21703102, 20227754, 19903191, 22269653, 20462748, 19840954
- IL4: PMID 21741978, 19930231, 23130332, 20038645, 21845830, 24313384
- IL27: PMID 20130218, 22981535, 23168918, 20562226, 24811131, 20308632
- HEBP1 (heme binding protein 1): PMID 22659254, 21570714, 21605660, 19805484, 22942681, 19646463
- PR@: PMID 20798987, 22568184, 23974682, 23013416, 21223755, 24500430
- VCAM1: PMID 23518598, 22210919, 20621339, 23475769, 21129471, 21277513
- ALK: PMID 23063373, 24927639, 23374268, 22385366, 24007830
- TLR7: PMID 22726593, 22726593, 20412137, 23498597, 24329861, 21195789
- IL9: PMID 20861646, 20861646, 20480160, 24867155, 19845574, 20971830
- NRG1: PMID 24124641, 23481554, 21891828, 20502761, 23250586, 20559006
- BDNF-AS: PMID 24221086, 22345578, 24010817, 24010817, 19935061, 19901346
- ICOS: PMID 22815292, 24928991, 20435925, 23910017, 21906794, 22198948
- DDR2: PMID 20427586, 21999178, 21414049, 20674819, 23432387, 20621650
- SYK: PMID 20053395, 23889698, 22722803, 20828828, 21474346
- TSLP: PMID 22523502, 21109412, 22939755, 23543759, 24566295, 20888036
- CCL5: PMID 22444510, 24304209, 19827027, 20459697, 20495064, 20092989
- C5AR1: PMID 22009002, 20402389, 19895849, 24859057, 24859057, 20143644
- ACKR5: PMID 22260220, 24860835, 24283976, 24283976, 24337587, 19965981
- INS: PMID 20490281, 22048766, 22464647, 23890251, 23964728, 24157898
- DPP4: PMID 20348419, 20348419, 23298679, 23623394, 24303167, 24303167
- CD53: PMID 21534883, 23213344, 20975283, 20219652, 24497934
- ROCK1: PMID 24153333, 20214669, 23280432, 20184605, 20161677, 24446183
- DLD: PMID 23913351, 21811632, 24587191, 19758373, 21107665
- F9: PMID 19900580, 21632114, 19942661, 21590277, 22506037, 20588004
- CNOT6: PMID 20237293, 21537081, 22260220, 24877070, 23632297, 20421491
- TMED1: PMID 20134341, 23608732, 22703712, 23585480, 20646682, 20079488
- LDHA: PMID 22196937, 19916739, 22911344, 24283976, 24795794
- CCR2: PMID 21465943, 22331489, 24127824, 23414539, 23149934
- CD40LG: PMID 21741978, 23622011, 20224674, 20224674, 23521868, 24612750
- NELFCD: PMID 20638725, 20478343, 22048766, 20403730, 22229804, 22110534
- TLR2: PMID 21695198, 20619481, 21438704, 23393567, 22962064, 20819091
- RNASE2: PMID 24603381, 22750539, 20495064, 23869165, 20709516, 21454958
- KIT: PMID 21768379, 21762223, 24702655, 22487554, 21293142, 24784417
- SLC25A20 (solute carrier family 25 member 20): PMID 20601062, 22742764, 21900253, 23994445, 25083783, 24603892
- CCL22: PMID 21268008, 24658532, 20148806, 20148806, 24661094, 21129471
- OPTN: PMID 21391782, 21703102, 23168918, 22802656, 20647139, 22727158
- MMP9: PMID 23018543, 22374842, 22237587, 22237587, 23583570, 24773508
- CXCL1: PMID 22001446, 21967814, 23574317, 24283976, 22904196, 22168152
- AMY2A: PMID 22978369, 20200089, 21497331, 22292590, 23113029, 24592267
- VEGFA: PMID 21211657, 22324377, 21595947, 20715981, 23935964
- SCGB1A1: PMID 19844127, 22309677, 22864284, 20420656, 21294974, 23242114
- NR3C1: PMID 20153032, 22701743, 24950052, 24462390, 23324285, 22194647
- IL12B (interleukin 12B): PMID 22229804, 22272212, 22472603, 23470628, 22092915, 22464673
- DNMT1: PMID 22250087, 23154879, 20214669, 20621339, 21418343, 21515793
- PHETA1: PMID 20585532, 20374228, 23341551, 24934402, 23689305, 23956426
- NDUFA2: PMID 21391782, 22564189, 20579716, 20134341, 20146730, 23836995
- TNF: PMID 21491687, 23799338, 20819152, 19913396, 22948203, 21352239
- CFB: PMID 23568517, 25045240, 24011229, 21431789, 21995786, 22770976
- ENO1: PMID 21255138, 24193115, 24296895, 20091071, 21751807, 20960453
- CCR3 (C-C motif chemokine receptor 3): PMID 24707117, 21848516, 20050333, 20050333, 20144207, 20539011
- ENPP3 (ectonucleotide pyrophosphatase/phosphodiesterase 3): PMID 21883279, 20158902, 19958316, 22162654, 21147615, 22805467
- REG3A: PMID 21718397, 21365926, 24444631, 21443635, 24221086, 22335979
- CHRM1: PMID 22805992, 23331567, 22045218, 20804467, 21708058, 24440283
- SMG1: PMID 20619481, 23750948, 24050723, 22477005, 23678868, 22796841

Compound: diphenylpyraline
